ZNF84
Homo sapiens, miEAA, TransmiR Transcription factors precursor

microRNAs (6):
- hsa-mir-1290
- hsa-mir-4485
- hsa-mir-4695
- hsa-mir-5088
- hsa-mir-6755
- hsa-mir-6766
